3,4-dichloroisocoumarin
Homo sapiens, DSigDB

Evidence: text mining of abstracts

Genes named with it (2):
- F9 (coagulation factor IX): PMID 22102236, 21435730, 21435730, 22479366, 22130671, 22130671
- PRSS2 (serine protease 2): PMID 21435730, 21435730, 21435730, 22479366, 20704734
